Organism: Xenopus tropicalis
Source: Alliance of Genome Resources disease annotations
Evidence codes: IEA electronic annotation

Associated genes (4):
- f2 (coagulation factor II, thrombin): marker via orthology, IEA based on F2 (Hsa)
- igf1r (insulin like growth factor 1 receptor): implicated via orthology, IEA based on IGF1R (Hsa)
- mthfr (methylenetetrahydrofolate reductase (NAD(P)H)): implicated via orthology, IEA based on MTHFR (Hsa)
- serpine1 (serpin peptidase inhibitor, clade E (nexin, plasminogen activator inhibitor type 1), member 1): implicated via orthology, IEA based on SERPINE1 (Hsa)

Disease: portal vein thrombosis
A hepatic vascular disease that is characterized by a blood clot that forms within the hepatic portal vein.
Identifier: DOID:11695
Parent terms: is a hepatic vascular disease; is a Venous Thrombosis
